Relations of Homo sapiens ZSCAN25 in MSigDB transcription factor motif sets, through Pathway Commons

ZSCAN25 has its expression controlled by ELK1; MYOD1; TCF3.